Compound: CHOLIC ACID
Species: Homo sapiens
Database: DGIdb

Targets (12):
- ABCB11 (ATP binding cassette subfamily B member 11): DTC
- AKR1D1 (aldo-keto reductase family 1 member D1): PharmGKB
- AMACR (alpha-methylacyl-CoA racemase): PharmGKB
- CES1 (carboxylesterase 1): TTD
- CYP27A1 (cytochrome P450 family 27 subfamily A member 1): PharmGKB
- CYP7A1 (cytochrome P450 family 7 subfamily A member 1): PharmGKB
- DHCR7 (7-dehydrocholesterol reductase): PharmGKB
- FECH (ferrochelatase): TTD
- GPBAR1 (G protein-coupled bile acid receptor 1): agonist; GuideToPharmacology
- HSD3B2 (hydroxy-delta-5-steroid dehydrogenase, 3 beta- and steroid delta-isomerase 2): PharmGKB
- HSD3B7 (hydroxy-delta-5-steroid dehydrogenase, 3 beta- and steroid delta-isomerase 7): PharmGKB
- PLA2G1B (phospholipase A2 group IB): DTC, TTD
